kinase inhibitor activity
Homo sapiens, Harmonizome dataset GO Molecular Function Annotations 2025

Stops, prevents or reduces the activity of a kinase, an enzyme which catalyzes of the transfer of a phosphate group, usually from ATP, to a substrate molecule. (Gene Ontology, GO_0019210)

Link: http://amigo.geneontology.org/amigo/term/GO:0019210
Set type: molecular function
Association: gene-molecular function associations from curated gene annotations
Measurement: association by literature curation

Genes (39):
DUS2 PARVA GMFG TAOK3 SOCS3 SOCS1 PRKRIP1 SMCR8 GSKIP AHSG HEXIM1 DEPTOR CDKN1C NCK1 TRIB1 PAK1IP1 MAPK8IP1 PPP2R5A SH3BP5L QARS1 SH3BP5 CDKN1B AKT1S1 GMFB YWHAB
SPRY4 DUSP19 DNAJC3 ANKLE2 RHOH ITPRIP MBIP CDPF1 NPM1 PPP1R1B SNCA LRP6 MAP4K5 WARS1
